sulfadimethoxine
Homo sapiens, DSigDB

Evidence: text mining of abstracts

Genes named with it (2):
- EMD (emerin): PMID 23811368, 22197018, 21459663, 24666935, 24535685
- KSR1 (kinase suppressor of ras 1): PMID 21232883, 22459839, 24440252, 24054736, 22459838, 21908289
